# renal adenoma

Organism: Homo sapiens
Source: Rat Genome Database disease ontology annotations
Evidence codes: ISO sequence orthology

Genes annotated directly (1):
- ATP7B (ATPase copper transporting beta): ISO PMID:11509115

Identifier: DOID:2697
Synonyms: renal cell adenoma
Parent terms: is a kidney benign neoplasm; is a adenoma
